Set: positive regulation of cellular protein catabolic process
Species: Homo sapiens
Database: Harmonizome dataset GO Biological Process Annotations
Description: Any process that activates or increases the frequency, rate or extent of cellular protein catabolic process. (Gene Ontology, GO_1903364)
Link: http://amigo.geneontology.org/amigo/term/GO:1903364
Set type: biological process
Association: gene-biological process associations from curated gene annotations
Measurement: association by literature curation

Genes (149):
- KCNE2 (potassium voltage-gated channel subfamily E regulatory subunit 2)
- SMAD7 (SMAD family member 7)
- PTK2B (protein tyrosine kinase 2 beta)
- UBB (ubiquitin B)
- STUB1 (STIP1 homology and U-box containing protein 1)
- RCHY1 (ring finger and CHY zinc finger domain containing 1)
- COP1 (COP1 E3 ubiquitin ligase)
- AURKA (aurora kinase A)
- NSMCE2 (NSE2 SUMO ligase component of SMC5/6 complex)
- PSEN1 (presenilin 1)
- TNFAIP3 (TNF alpha induced protein 3)
- DAB2 (DAB adaptor protein 2)
- HERPUD1 (homocysteine inducible ER protein with ubiquitin like domain 1)
- XBP1 (X-box binding protein 1)
- GCLC (glutamate-cysteine ligase catalytic subunit)
- NUB1 (negative regulator of ubiquitin like proteins 1)
- PIAS1 (protein inhibitor of activated STAT 1)
- SUMO3 (small ubiquitin like modifier 3)
- PSMC4 (proteasome 26S subunit, ATPase 4)
- PSMC3 (proteasome 26S subunit, ATPase 3)
- DAB2IP (DAB2 interacting protein)
- UBA52 (ubiquitin A-52 residue ribosomal protein fusion product 1)
- RACK1 (receptor for activated C kinase 1)
- GBA1 (glucosylceramidase beta 1)
- ZFAND2A (zinc finger AN1-type containing 2A)
- CSNK1D (casein kinase 1 delta)
- PSMC1 (proteasome 26S subunit, ATPase 1)
- NKD2 (NKD inhibitor of Wnt signaling pathway 2)
- PTK2 (protein tyrosine kinase 2)
- CEBPA (CCAAT enhancer binding protein alpha)
- PSMD12 (proteasome 26S subunit, non-ATPase 12)
- FZR1 (fizzy and cell division cycle 20 related 1)
- PLK3 (polo like kinase 3)
- APOE (apolipoprotein E)
- PSMA3 (proteasome 20S subunit alpha 3)
- PSMF1 (proteasome inhibitor subunit 1)
- PSMA1 (proteasome 20S subunit alpha 1)
- PRICKLE1 (prickle planar cell polarity protein 1)
- PRKN (parkin RBR E3 ubiquitin protein ligase)
- PSMD2 (proteasome 26S subunit ubiquitin receptor, non-ATPase 2)
- UBE2V2 (ubiquitin conjugating enzyme E2 V2)
- TRIB1 (tribbles pseudokinase 1)
- CDK1 (cyclin dependent kinase 1)
- ANAPC7 (anaphase promoting complex subunit 7)
- PSMB10 (proteasome 20S subunit beta 10)
- AKT1 (AKT serine/threonine kinase 1)
- PSMD14 (proteasome 26S subunit, non-ATPase 14)
- RNF180 (ring finger protein 180)
- SIRT2 (sirtuin 2)
- ANAPC2 (anaphase promoting complex subunit 2)
- FBXL5 (F-box and leucine rich repeat protein 5)
- SMURF1 (SMAD specific E3 ubiquitin protein ligase 1)
- ATP5IF1 (ATP synthase inhibitory factor subunit 1)
- CUL3 (cullin 3)
- PSMA7 (proteasome 20S subunit alpha 7)
- PCSK9 (proprotein convertase subtilisin/kexin type 9)
- PSMD5 (proteasome 26S subunit, non-ATPase 5)
- ANAPC4 (anaphase promoting complex subunit 4)
- UBE2C (ubiquitin conjugating enzyme E2 C)
- ANAPC5 (anaphase promoting complex subunit 5)
- CDC20 (cell division cycle 20)
- CUL1 (cullin 1)
- SMC5 (structural maintenance of chromosomes 5)
- PSMB9 (proteasome 20S subunit beta 9)
- CDC16 (cell division cycle 16)
- EGF (epidermal growth factor)
- TRIB3 (tribbles pseudokinase 3)
- PSMD4 (proteasome 26S subunit ubiquitin receptor, non-ATPase 4)
- DDRGK1 (DDRGK domain containing 1)
- ESPL1 (extra spindle pole bodies like 1, separase)
- ANAPC1 (anaphase promoting complex subunit 1)
- PLK1 (polo like kinase 1)
- DTHD1 (death domain containing 1)
- TRIB2 (tribbles pseudokinase 2)
- PSMD9 (proteasome 26S subunit, non-ATPase 9)
- PSMB1 (proteasome 20S subunit beta 1)
- PSMD13 (proteasome 26S subunit, non-ATPase 13)
- VCP (valosin containing protein)
- PSMB7 (proteasome 20S subunit beta 7)
- ANAPC11 (anaphase promoting complex subunit 11)
- TRIM67 (tripartite motif containing 67)
- PSMC6 (proteasome 26S subunit, ATPase 6)
- GSK3B (glycogen synthase kinase 3 beta)
- UQCC2 (ubiquinol-cytochrome c reductase complex assembly factor 2)
- CDC27 (cell division cycle 27)
- FBXW7 (F-box and WD repeat domain containing 7)
- PSMD1 (proteasome 26S subunit, non-ATPase 1)
- CTSC (cathepsin C)
- RB1 (RB transcriptional corepressor 1)
- PSMD8 (proteasome 26S subunit, non-ATPase 8)
- SOCS5 (suppressor of cytokine signaling 5)
- PSME1 (proteasome activator subunit 1)
- OSBPL7 (oxysterol binding protein like 7)
- MDM2 (MDM2 proto-oncogene)
- HSPBP1 (HSPA (Hsp70) binding protein 1)
- CLU (clusterin)
- PSME2 (proteasome activator subunit 2)
- CDC26 (cell division cycle 26)
- BBS7 (Bardet-Biedl syndrome 7)
- PSMB6 (proteasome 20S subunit beta 6)
- PLK2 (polo like kinase 2)
- CAV3 (caveolin 3)
- PSMB5 (proteasome 20S subunit beta 5)
- PSMB4 (proteasome 20S subunit beta 4)
- UBC (ubiquitin C)
- PSMA8 (proteasome 20S subunit alpha 8)
- PSMC5 (proteasome 26S subunit, ATPase 5)
- TAF1 (TATA-box binding protein associated factor 1)
- PSMA6 (proteasome 20S subunit alpha 6)
- PSMD11 (proteasome 26S subunit, non-ATPase 11)
- BTRC (beta-transducin repeat containing E3 ubiquitin protein ligase)
- PSMB2 (proteasome 20S subunit beta 2)
- RPS27A (ribosomal protein S27a)
- LRRK2 (leucine rich repeat kinase 2)
- SOCS4 (suppressor of cytokine signaling 4)
- CCDC22 (CCC complex scaffolding subunit CCDC22)
- CDC23 (cell division cycle 23)
- PSMD7 (proteasome 26S subunit, non-ATPase 7)
- DISC1 (DISC1 scaffold protein)
- SKP1 (S-phase kinase associated protein 1)
- PSMB3 (proteasome 20S subunit beta 3)
- PSMC2 (proteasome 26S subunit, ATPase 2)
- PSME4 (proteasome activator subunit 4)
- ANAPC10 (anaphase promoting complex subunit 10)
- PSME3 (proteasome activator subunit 3)
- CCNB1 (cyclin B1)
- CDK5RAP3 (CDK5 regulatory subunit associated protein 3)
- PSMA4 (proteasome 20S subunit alpha 4)
- AXIN1 (axin 1)
- PSMB8 (proteasome 20S subunit beta 8)
- SUMO1 (small ubiquitin like modifier 1)
- FBXO5 (F-box protein 5)
- PSMA5 (proteasome 20S subunit alpha 5)
- PSMA2 (proteasome 20S subunit alpha 2)
- USP5 (ubiquitin specific peptidase 5)
- IL33 (interleukin 33)
- PSMB11 (proteasome subunit beta 11)
- RNF139 (ring finger protein 139)
- PTEN (phosphatase and tensin homolog)
- PSMD10 (proteasome 26S subunit, non-ATPase 10)
- UBE2E1 (ubiquitin conjugating enzyme E2 E1)
- PSMD3 (proteasome 26S subunit, non-ATPase 3)
- DLGAP5 (DLG associated protein 5)
- SUMO2 (small ubiquitin like modifier 2)
- FBXO22 (F-box protein 22)
- DVL1 (dishevelled segment polarity protein 1)
- KEAP1 (kelch like ECH associated protein 1)
- UBE2D1 (ubiquitin conjugating enzyme E2 D1)
- PSMD6 (proteasome 26S subunit, non-ATPase 6)
